histone H3K9 methyltransferase activity
Homo sapiens, Gene Ontology annotations

Catalysis of the reaction: S-adenosyl-L-methionine + histone H3 L-lysine (position 9) = S-adenosyl-L-homocysteine + histone H3 N6-methyl-L-lysine (position 9). This reaction is the addition of up to three methyl groups to the lysine residue at position 9 of the histone H3 protein.

Identifier: GO:0046974
Synonyms: histone H3K9 methylase activity; histone lysine N-methyltransferase activity (H3-K9 specific); histone methylase activity (H3-K9 specific); histone methyltransferase activity (H3-K9 specific); histone-H3K9 methyltransferase activity
Parent terms: is a protein-lysine N-methyltransferase activity; is a histone H3 methyltransferase activity
Child terms with annotated genes: histone H3K9 dimethyltransferase activity (1); histone H3K9me2 methyltransferase activity (5); histone H3K9 monomethyltransferase activity (8); histone H3K9 trimethyltransferase activity (5)
Aspect: molecular function
Evidence codes: EXP inferred from experiment; IBA biological aspect of ancestor; IDA direct assay; IEA electronic annotation; ISS sequence or structural similarity; NAS non-traceable author statement

Genes annotated directly (12):
- ASH1L (ASH1 like histone lysine methyltransferase): enables, ISS; IEA
- EHMT1 (euchromatic histone lysine methyltransferase 1): enables, IDA PMID:12004135; IEA; ISS; IBA
- EHMT2 (euchromatic histone lysine methyltransferase 2): enables, ISS; IBA; IEA
- MECOM (MDS1 and EVI1 complex locus): enables, IEA; ISS
- PRDM16 (PR/SET domain 16): enables, IEA; ISS
- PRDM2 (PR/SET domain 2): enables, IDA PMID:14633678
- PRDM8 (PR/SET domain 8): enables, IEA
- SETD5 (SET domain containing 5): enables, ISS; IEA
- SETDB1 (SET domain bifurcated histone lysine methyltransferase 1): enables, IDA PMID:14536086; IBA
- SETDB2 (SET domain bifurcated histone lysine methyltransferase 2): enables, IDA PMID:20404330; IBA; IEA
- SUV39H1 (SUV39H1 histone lysine methyltransferase): enables, IDA PMID:10949293; IDA PMID:11242053; IDA PMID:18004385; EXP PMID:18485871; 3 more
- SUV39H2 (SUV39H2 histone lysine methyltransferase): enables, IEA; IBA

Complexes and other annotated entities (1):
- eNoSc complex: enables, NAS PMID:18485871

Further genes annotated to more specific terms (1):
- PRDM9 (PR/SET domain 9)
